Organism: Homo sapiens
Source: Enrichr library ClinVar 2025
Set type: genes associated with a disease
Resource: https://www.ncbi.nlm.nih.gov/clinvar/

Genes (20):
TMEM67 TCTN2 RPGRIP1L KIAA0586 B9D1 B9D2 KIF14 TCTN3 NPHP3 TMEM237 CEP104 TMEM231 AHI1 CC2D2A CPLANE1 INPP5E TMEM138 ARL13B NPHP1 TCTN1

Gene list: JOUBERT SYNDROME AND RELATED DISORDERS
